Gene set: CPB2-AS1
Species: Homo sapiens
Database: Enrichr library lncHUB lncRNA Co-Expression
Set type: genes whose expression correlates most with the named gene across public RNA-seq samples
Resource: https://amp.pharm.mssm.edu/lnchub/

Genes (100):
PCDHGA9 KCNJ10 NCAM1 PCDHGB5 GRIA3 CRB1 LHFPL4 DNER VXN PHYHIPL TRIM9 SERP2 GPM6B PCDHGB7 SCD5 DSCAM PCDHGA1 SYT11 PCDHGA8 ATAT1 TSPAN7 ASTN1 APBB1 PCDHGA4 ZDHHC22
DENND5A PLEKHB1 CLASP2 PCDHGA11 PCDHGB4 LRRTM3 RASSF2 GRIA4 ZCCHC24 MTSS2 APC2 BAALC SOX8 CDH10 SLC6A1 PCDHGA6 KLHL32 GPM6A LHFPL3 ADGRB3 CADM2 PCDHGC5 B3GAT1 GRIK4 LRRTM2
GNAO1 PCDHGC4 RND2 CMTM5 MMD2 ABAT RAP2A PCDHGA10 PDZD4 TNR NRXN2 PID1 KAT2B PCDHGB6 CDH20 SLAIN1 SEPTIN3 NLGN3 PCDHGC3 PCDHGB2 PCDHGA7 RFTN2 MAP2 ATP6V1G2 IGSF11
GPRC5B GALNT13 DNAJC18 ATCAY FXYD6 AMER2 ARNT2 PCDHGA5 CDK5R1 LSAMP PCDHGB3 PCDHGA3 SHISA7 GRIK2 PPP2R2B FEZ1 ASIC1 CSPG5 PCDHGB1 PHLPP1 PCDHGA12 PCDHGA2 NRXN1 PLPPR1 TTYH2
